HBP1 (Homo sapiens): relations recorded in MSigDB transcription factor motif sets

HBP1 has its expression controlled by CEBPA; ELK1; FOXF2; FOXO1; FOXO3; FOXO4; GFI1; LEF1; MAX; MAZ; MEF2A; MYC; MYCN; NF1; ONECUT1; PAX4; SOX5; SP1; TFAP4; TLX2; XBP1.